Organism: Homo sapiens
Source: GenCC gene-disease validity submissions

Genes (5):
- POU1F1 (POU class 1 homeobox 1): supportive (autosomal dominant, Orphanet) PMID:20537182 PMID:22851492
- HESX1 (HESX homeobox 1): supportive (autosomal dominant, Orphanet) PMID:20537182 PMID:22851492
- LHX3 (LIM homeobox 3): supportive (autosomal dominant, Orphanet) PMID:20537182 PMID:22851492
- PROP1 (PROP paired-like homeobox 1): supportive (autosomal dominant, Orphanet) PMID:20537182 PMID:22851492
- LHX4 (LIM homeobox 4): supportive (autosomal dominant, Orphanet) PMID:20537182 PMID:22851492

Disease: hypothyroidism due to deficient transcription factors involved in pituitary development or function
Identifier: MONDO:0016411
